cellular response to oleic acid (GO:0071400)
Homo sapiens, miEAA, GO Annotations indirect mature

microRNAs (22):
hsa-miR-124-3p, hsa-miR-203a-3p, hsa-miR-218-5p, hsa-miR-2467-5p, hsa-miR-3133, hsa-miR-3188, hsa-miR-320e, hsa-miR-3609, hsa-miR-3664-3p, hsa-miR-3975, hsa-miR-4316, hsa-miR-4476, hsa-miR-4511, hsa-miR-485-5p, hsa-miR-548ah-5p, hsa-miR-548az-5p, hsa-miR-548t-5p, hsa-miR-5582-5p, hsa-miR-605-3p, hsa-miR-6876-5p, hsa-miR-6884-5p, hsa-miR-873-5p
